microRNA set: regulation of cellular component size
Species: Homo sapiens
Database: miEAA, miRPathDB GO Biological process mature

microRNAs (25):
- hsa-miR-155-5p
- hsa-miR-663a
- hsa-miR-34a-5p
- hsa-miR-448
- hsa-miR-320c
- hsa-miR-27a-3p
- hsa-miR-200c-3p
- hsa-miR-5011-5p
- hsa-miR-190a-3p
- hsa-miR-130a-3p
- hsa-miR-200b-3p
- hsa-miR-1277-5p
- hsa-miR-205-5p
- hsa-miR-1-3p
- hsa-miR-181b-5p
- hsa-miR-21-5p
- hsa-miR-451a
- hsa-miR-206
- hsa-miR-199a-5p
- hsa-miR-33a-5p
- hsa-miR-128-3p
- hsa-miR-6875-5p
- hsa-miR-487a-3p
- hsa-miR-331-3p
- hsa-miR-19a-3p
